Organism: Caenorhabditis elegans
Source: Alliance of Genome Resources disease annotations
Evidence codes: IEA electronic annotation

Associated genes (1):
- srdf-3 (Polyprenal reductase): implicated via orthology, IEA based on SRD5A3 (Hsa)

Disease: congenital disorder of glycosylation Iq
A congenital disorder of glycosylation I that is characterized by a highly variable phenotype typically presenting with severe visual impairment, variable ocular anomalies (such as optic nerve hypoplasia/atrophy, iris and optic nerve coloboma, congenital cataract, glaucoma), intellectual disability, cerebellar abnormalities, nystagmus, hypotonia, ataxia, and/or ichthyosiform skin lesions and has material basis in homozygous or compound heterozygous mutation in the SRD5A3 gene on chromosome 4q12.
Identifier: DOID:0080568
Synonyms: CDG1Q; CDG Iq; CDGIq; COLOBOMA, OCULAR, WITH ICHTHYOSIS, BRAIN MALFORMATIONS, AND ENDOCRINE ABNORMALITIES; congenital disorder of glycosylation 1q; Congenital Disorder of Glycosylation Type 1Q
Parent terms: is a congenital disorder of glycosylation type I; is a autosomal recessive disease
